P6.pp
Caenorhabditis elegans, WormBase anatomy annotations

cell, posteior daughter of P6.p

Identifier: WBbt:0006988
Parent terms: is a post-embryonic cell

Genes expressed here (39):
- cwn-2 (Protein Wnt-2): WBPaper00028436
- lin-36 (Protein lin-36): WBPaper00003632
- eor-2 (EOR-2): WBPaper00005344
- sur-2 (Mediator of RNA polymerase II transcription subunit 23): WBPaper00002286
- pry-1 (Axin-like protein pry-1): uncertain, WBPaper00005278
- eor-1 (C2H2-type domain-containing protein;Zinc finger protein): WBPaper00005344
- mom-2 (Protein mom-2): WBPaper00028436
- sel-8 (Protein lag-3): uncertain, WBPaper00004207
- dre-1 (F-box domain-containing protein;F-box protein dre-1): WBPaper00029151
- gon-4 (GON-4-like protein): uncertain, WBPaper00004450
- sel-2 (Putative neurobeachin homolog): WBPaper00028987 | uncertain, WBPaper00005281
- egl-18 (Putative transcription factor egl-18): WBPaper00005609; WBPaper00006429
- ect-2 (Protein ECT2): WBPaper00026774
- alx-1 (Apoptosis-linked gene 2-interacting protein X 1): WBPaper00026869
- lin-25 (Protein lin-25): WBPaper00003330
- dsl-1 (Delta-like protein dsl-1): WBPaper00006450
- nlp-26 (Neuropeptide-Like Protein): WBPaper00059670
- lin-44 (Abnormal cell lineage protein 44): WBPaper00056155
- smp-1 (Sema domain-containing protein;Semaphorin-1A): WBPaper00025240
- daf-12 (Nuclear hormone receptor HR3;Nuclear hormone receptor family member daf-12): WBPaper00004181
- lag-2 (Protein lag-2): WBPaper00006450; WBPaper00038408
- eps-8 (SAM domain-containing protein;SH3 domain-containing protein): WBPaper00027626
- hst-2 (Heparan sulfate 2-O-sulfotransferase hst-2): WBPaper00024916
- let-23 (Receptor tyrosine-protein kinase let-23;receptor protein-tyrosine kinase): WBPaper00059292
- let-765 (Protein strawberry notch homolog): WBPaper00036029
- apx-1 (Anterior pharynx in excess protein 1;Delta-like protein;EGF-like domain-containing protein): WBPaper00006450
- vang-1 (Vang-like protein): WBPaper00032129
- cki-2 (Cyclin-dependent kinase inhibitor domain-containing protein): WBPaper00034720
- dab-1 (PID domain-containing protein): uncertain, WBPaper00006219
- plx-1 (Sema domain-containing protein): WBPaper00005257; WBPaper00025240
- egl-17 (uncharacterized protein): WBPaper00005841; WBPaper00006348
- vav-1 (Protein vav;Protein vav-1): WBPaper00026909
- pig-1 (Maternal embryonic leucine zipper kinase): uncertain, WBPaper00027680
- ZK795.3 (Brix domain-containing protein ZK795.3): WBPaper00025169
- egl-20 (Protein Wnt): WBPaper00028436
- syg-2 (Nephrin;Synaptogenesis protein syg-2): WBPaper00006489
- cdf-1 (Cation diffusion facilitator family protein 1;Zinc transporter 1): WBPaper00005255
- ddb-1 (DNA damage-binding protein 1): WBPaper00028868
- lin-12 (lin-12/Notch intracellular domain): WBPaper00002277
